Organism: Rattus norvegicus
Source: Rat Genome Database disease ontology annotations
Evidence codes: IEP expression pattern; ISO sequence orthology

Genes annotated directly (11):
- Abcb1a (ATP binding cassette subfamily B member 1A): treatment, ISO PMID:24455721
- Ache (acetylcholinesterase): susceptibility, ISO PMID:31129131
- Adcy3 (adenylate cyclase 3): ISO from ClinVar PMID:25741868
- Ankk1 (ankyrin repeat and kinase domain containing 1): ISO PMID:18828801
- Comt (catechol-O-methyltransferase): susceptibility, ISO PMID:31150143
- Creb1 (cAMP responsive element binding protein 1): treatment, IEP PMID:29476799
- Cyp2b3 (cytochrome P450, family 2, subfamily b, polypeptide 3): treatment, ISO PMID:24455721
- Faah (fatty acid amide hydrolase): ISO from ClinVar PMID:25741868
- Ncam1 (neural cell adhesion molecule 1): ISO PMID:18828801
- Oprm1 (opioid receptor, mu 1): ISO PMID:33402148
- Ttc12 (tetratricopeptide repeat domain 12): ISO PMID:18828801

Further genes annotated to more specific terms (141):
- Gad1 (glutamate decarboxylase 1)
- Aldh2 (aldehyde dehydrogenase 2 family member)
- Tnf (tumor necrosis factor)
- Agt (angiotensinogen)
- Mapk1 (mitogen activated protein kinase 1)
- Hcrt (hypocretin neuropeptide precursor)
- Ctnnb1 (catenin beta 1)
- Arrb2 (arrestin, beta 2)
- Ago2 (argonaute RISC catalytic component 2)
- Tacr3 (tachykinin receptor 3)
- Fosb (FosB proto-oncogene, AP-1 transcription factor subunit)
- Retn (resistin)
- Rgs6 (regulator of G-protein signaling 6)
- Npy5r (neuropeptide Y receptor Y5)
- Slc1a2 (solute carrier family 1 member 2)
- Ccser1 (coiled-coil serine-rich protein 1)
- Rabep2 (rabaptin, RAB GTPase binding effector protein 2)
- Gria3 (glutamate ionotropic receptor AMPA type subunit 3)
- Nr3c1 (nuclear receptor subfamily 3, group C, member 1)
- Ap2m1 (adaptor related protein complex 2 subunit mu 1)
- Grm2<em1>
- Rgs7 (regulator of G-protein signaling 7)
- Prmt6 (protein arginine methyltransferase 6)
- Dbi (diazepam binding inhibitor, acyl-CoA binding protein)
- Bdnf (brain-derived neurotrophic factor)
- Homer1 (homer scaffold protein 1)
- Gad2 (glutamate decarboxylase 2)
- Fos (Fos proto-oncogene, AP-1 transcription factor subunit)
- Bax (BCL2 associated X, apoptosis regulator)
- Mmp9 (matrix metallopeptidase 9)
- Grin2a (glutamate ionotropic receptor NMDA type subunit 2A)
- Htr1b (5-hydroxytryptamine receptor 1B)
- Ngf (nerve growth factor)
- Smad3 (SMAD family member 3)
- Adra1a (adrenoceptor alpha 1A)
- Htr2a (5-hydroxytryptamine receptor 2A)
- Bche (butyrylcholinesterase)
- Crp (C-reactive protein)
- Mc4r (melanocortin 4 receptor)
- Crh (corticotropin releasing hormone)
- Gabrg2 (gamma-aminobutyric acid type A receptor subunit gamma 2)
- Npy2r (neuropeptide Y receptor Y2)
- Gstp1 (glutathione S-transferase pi 1)
- Crhr1 (corticotropin releasing hormone receptor 1)
- Trpv1 (transient receptor potential cation channel, subfamily V, member 1)
- Chrna3 (cholinergic receptor nicotinic alpha 3 subunit)
- Lrrc7 (leucine rich repeat containing 7)
- Ntrk2 (neurotrophic receptor tyrosine kinase 2)
- Ttc9 (tetratricopeptide repeat domain 9)
- Tenm3 (teneurin transmembrane protein 3)
- Grm2 (glutamate metabotropic receptor 2)
- Nsf (N-ethylmaleimide sensitive factor, vesicle fusing ATPase)
- Smarca4 (SWI/SNF related BAF chromatin remodeling complex subunit ATPase 4)
- Cyp2d4 (cytochrome P450, family 2, subfamily d, polypeptide 4)
- Drd2 (dopamine receptor D2)
- Bcl2 (BCL2, apoptosis regulator)
- Oprl1 (opioid related nociceptin receptor 1)
- Dagla (diacylglycerol lipase, alpha)
- Gdnf (glial cell derived neurotrophic factor)
- Klhl5 (kelch-like family member 5)
- Arc (activity-regulated cytoskeleton-associated protein)
- Crhbp (corticotropin releasing hormone binding protein)
- Gria2 (glutamate ionotropic receptor AMPA type subunit 2)
- Akt1 (AKT serine/threonine kinase 1)
- Galr1 (galanin receptor 1)
- Gal (galanin and GMAP prepropeptide)
- Nav3 (neuron navigator 3)
- Drd4 (dopamine receptor D4)
- Nos1 (nitric oxide synthase 1)
- Adra2a (adrenoceptor alpha 2A)
- Ppbp (pro-platelet basic protein)
- Th (tyrosine hydroxylase)
- Oprd1 (opioid receptor, delta 1)
- Grin2b (glutamate ionotropic receptor NMDA type subunit 2B)
- Grk2 (G protein-coupled receptor kinase 2)
- Sirt1 (sirtuin 1)
- Mgll (monoglyceride lipase)
- Ces1d (carboxylesterase 1D)
- Grm1 (glutamate metabotropic receptor 1)
- Vegfa (vascular endothelial growth factor A)
- Oprl1<m1Hubr>
- Bmper (BMP-binding endothelial regulator)
- Gabra2 (gamma-aminobutyric acid type A receptor subunit alpha 2)
- Cnr2 (cannabinoid receptor 2)
- Fas (Fas cell surface death receptor)
- Dlg4 (discs large MAGUK scaffold protein 4)
- Napepld (N-acyl phosphatidylethanolamine phospholipase D)
- Atp2b1 (ATPase plasma membrane Ca2+ transporting 1)
- Nps (neuropeptide S)
- Cartpt (CART prepropeptide)
- Gria1 (glutamate ionotropic receptor AMPA type subunit 1)
- Npsr1 (neuropeptide S receptor 1)
- Adipoq (adiponectin, C1Q and collagen domain containing)
- Fkbp5 (FKBP prolyl isomerase 5)
- Manea (mannosidase, endo-alpha)
- Htr3a (5-hydroxytryptamine receptor 3A)
- Ntsr1 (neurotensin receptor 1)
- Homer2 (homer scaffold protein 2)
- Drd1 (dopamine receptor D1)
- Per2 (period circadian regulator 2)
- Srcin1 (SRC kinase signaling inhibitor 1)
- Avp (arginine vasopressin)
- Sirt2 (sirtuin 2)
- Gabrd (gamma-aminobutyric acid type A receptor subunit delta)
- Pdyn (prodynorphin)
- Npy1r (neuropeptide Y receptor Y1)
- Htr2c (5-hydroxytryptamine receptor 2C)
- Oprk1 (opioid receptor, kappa 1)
- C9 (complement C9)
- Il6 (interleukin 6)
- Grm5 (glutamate metabotropic receptor 5)
- Prl (prolactin)
- Cnr1 (cannabinoid receptor 1)
- Lep (leptin)
- Tph1 (tryptophan hydroxylase 1)
- Tph2 (tryptophan hydroxylase 2)
- Mapk3 (mitogen activated protein kinase 3)
- Chrm5 (cholinergic receptor, muscarinic 5)
- Cyp2c6 (cytochrome P450, family 2, subfamily C, polypeptide 6)
- Penk (proenkephalin)
- Fadd (Fas associated via death domain)
- Pnoc (prepronociceptin)
- Acvr2a (activin A receptor type 2A)
- Gabrb3 (gamma-aminobutyric acid type A receptor subunit beta 3)
- Grk6 (G protein-coupled receptor kinase 6)
- Nrg1 (neuregulin 1)
- Nr3c2 (nuclear receptor subfamily 3, group C, member 2)
- Slc6a3 (solute carrier family 6 member 3)
- Camk4 (calcium/calmodulin-dependent protein kinase IV)
- Abat (4-aminobutyrate aminotransferase)
- Chrm2 (cholinergic receptor, muscarinic 2)
- Grin1 (glutamate ionotropic receptor NMDA type subunit 1)
- Rgs11 (regulator of G-protein signaling 11)
- C3 (complement C3)
- Drd3 (dopamine receptor D3)
- Gabbr1 (gamma-aminobutyric acid type B receptor subunit 1)
- Pomc (proopiomelanocortin)
- Egr1 (early growth response 1)
- Chrnb3 (cholinergic receptor nicotinic beta 3 subunit)
- Rack1 (receptor for activated C kinase 1)
- Kcnj6 (potassium inwardly-rectifying channel, subfamily J, member 6)

Disease: drug dependence
A substance dependence that involves the continued use of drugs despite problems related to use of the substance.
Identifier: DOID:9974
Synonyms: drug addiction
Parent terms: is a substance dependence
Child terms with annotated genes: opiate dependence (112); Drug Overdose (7); cocaine dependence (68); hallucinogen dependence (7)
